Organism: Homo sapiens
Source: Harmonizome dataset GO Biological Process Annotations
Set type: biological process
Association: gene-biological process associations from curated gene annotations
Measurement: association by literature curation

Genes (22):
IFITM3 TRIM14 REST HDAC1 ZNF639 JUN TRIM27 HMGA2 TARDBP TRIM13 TFAP4 TRIM31 MID2 INPP5K TRIM21 CCL5 TRIM62 TRIM32 POU2F3 TRIM8 CCL3 TRIM11

Gene set: negative regulation of viral transcription
Any process that stops, prevents, or reduces the frequency, rate or extent of viral transcription. (Gene Ontology, GO_0032897)
Link: http://amigo.geneontology.org/amigo/term/GO:0032897
